# 3-hydroxybutyrate dehydrogenase activity

Organism: Xenopus laevis
Source: Gene Ontology annotations
Aspect: molecular function
Evidence codes: IEA electronic annotation

Catalysis of the reaction: (R)-3-hydroxybutanoate + NAD+ = acetoacetate + H+ + NADH.

Genes annotated directly (2):
- bdh1a.L (3-hydroxybutyrate dehydrogenase, type 1 A L homeolog): enables, IEA
- bdh2.L (3-hydroxybutyrate dehydrogenase 2 L homeolog): enables, IEA

Identifier: GO:0003858
Parent terms: is a oxidoreductase activity, acting on the CH-OH group of donors, NAD or NADP as acceptor
